GO term: heterochromatin
Species: Caenorhabditis elegans
Database: Gene Ontology annotations
Description: A compact and highly condensed form of chromatin that is refractory to transcription.
Identifier: GO:0000792
Synonyms: transcriptionally inactive chromatin; transcriptionally silent chromatin
Parent terms: is a chromatin
Child terms with annotated genes: pericentric heterochromatin (4); rDNA heterochromatin (2)
Aspect: cellular component
Evidence codes: IBA biological aspect of ancestor; IDA direct assay; IEA electronic annotation; ISS sequence or structural similarity

Genes annotated directly (5):
- aldo-1 (Fructose-bisphosphate aldolase 1): located in, ISS
- aldo-2 (Fructose-bisphosphate aldolase 2): located in, ISS
- hpl-1 (Chromobox protein homolog hpl-1): located in, IDA PMID:22939621; IEA; ISS PMID:11850401
- orc-2 (Origin recognition complex subunit 2): is active in, IBA
- set-25 (Histone-lysine N-methyltransferase set-25): located in, IDA PMID:22939621

Further genes annotated to more specific terms (5):
cec-3 rrp-8 cec-1 cec-6 sir-2.1
